Organism: Mus musculus
Source: Gene Ontology annotations
Aspect: biological process
Evidence codes: IBA biological aspect of ancestor; IEA electronic annotation; ISO sequence orthology; TAS traceable author statement

Genes annotated directly (3):
- Hsp90aa1 (heat shock protein 90, alpha (cytosolic), class A member 1): involved in, TAS PMID:12855682
- Sart1 (squamous cell carcinoma antigen recognized by T cells 1): involved in, IEA; ISO
- Tnfsf9 (tumor necrosis factor (ligand) superfamily, member 9): involved in, IBA; ISO; IEA

GO term: positive regulation of cytotoxic T cell differentiation
Any process that activates or increases the frequency, rate or extent of cytotoxic T cell differentiation.
Identifier: GO:0045585
Synonyms: positive regulation of cytotoxic T lymphocyte differentiation; positive regulation of cytotoxic T-cell differentiation; positive regulation of cytotoxic T-lymphocyte differentiation; up regulation of cytotoxic T cell differentiation; up-regulation of cytotoxic T cell differentiation; upregulation of cytotoxic T cell differentiation
Parent terms: is a positive regulation of T cell differentiation; is a regulation of cytotoxic T cell differentiation
Regulates: positively regulates cytotoxic T cell differentiation
